# GOMF_CATALYTIC_ACTIVITY_ACTING_ON_A_RRNA

Organism: Homo sapiens
Source: MSigDB 2026.2.Hs, GO molecular function

catalytic activity, acting on a rRNA

Members (28):
MRM2, FBLL1, FBL, METTL25B, DIMT1, NAT10, MRM3, NSUN5, RRP8, METTL15P1, EMG1, TFB2M, TRMT61B, ZCCHC4, METTL5, NSUN2, FDXACB1, TSR3, BUD23, NSUN4, METTL15, TFB1M, SPOUT1, TRMT2B, FTSJ3,
NSUN6, MRM1, NOP2

Exact source: GO:0140102
